Phenotype: analgesia
Species: Mus musculus
Database: Mouse Genome Informatics, Mammalian Phenotype annotations of single-gene genotypes
Description: inability to sense pain
Identifier: MP:0004270
Parent terms: is a abnormal touch/nociception

Genes whose perturbation gives this phenotype (4):
- Mc1r (melanocortin 1 receptor): Mc1r<e>/Mc1r<e> PMID:15994880
- Pcsk2 (proprotein convertase subtilisin/kexin type 2): Pcsk2<tm1Dfs>/Pcsk2<tm1Dfs> PMID:16905251
- Plcb3 (phospholipase C, beta 3): Plcb3<tm1Dwu>/Plcb3<tm1Dwu> PMID:10468617
- Wfs1 (wolframin ER transmembrane glycoprotein): Wfs1<tm1Koks>/Wfs1<tm1Koks> PMID:19041897
